Congenital Ocular Coloboma
Homo sapiens, Enrichr library GeDiPNet 2023

Set type: genes associated with a disease
Resource: http://gedipnet.bicnirrh.res.in/

Genes (69):
- POMGNT1 (protein O-linked mannose N-acetylglucosaminyltransferase 1 (beta 1,2-))
- SMO (smoothened, frizzled class receptor)
- FKTN (fukutin)
- SLBP (stem-loop histone mRNA binding protein)
- ACTG1 (actin gamma 1)
- LARGE1 (LARGE xylosyl- and glucuronyltransferase 1)
- FIBP (FGF1 intracellular binding protein)
- RBP4 (retinol binding protein 4)
- SALL2 (spalt like transcription factor 2)
- MAB21L2 (mab-21 like 2)
- TMEM237 (transmembrane protein 237)
- SRD5A3 (steroid 5 alpha-reductase 3)
- PTPN11 (protein tyrosine phosphatase non-receptor type 11)
- YAP1 (Yes1 associated transcriptional regulator)
- DPYD (dihydropyrimidine dehydrogenase)
- FFAR4 (free fatty acid receptor 4)
- VSX2 (visual system homeobox 2)
- POLR1D (RNA polymerase I and III subunit D)
- GDF6 (growth differentiation factor 6)
- WASHC5 (WASH complex subunit 5)
- PDE6D (phosphodiesterase 6D)
- HMGB3 (high mobility group box 3)
- POMT1 (protein O-mannosyltransferase 1)
- PACS1 (phosphofurin acidic cluster sorting protein 1)
- KRAS (KRas proto-oncogene, GTPase)
- POLR1C (RNA polymerase I and III subunit C)
- ACTB (actin beta)
- TMEM138 (transmembrane protein 138)
- RPGRIP1L (RPGRIP1 like)
- CC2D2A (coiled-coil and C2 domain containing 2A)
- HRAS (HRas proto-oncogene, GTPase)
- NRAS (NRAS proto-oncogene, GTPase)
- RAP1B (RAP1B, member of RAS oncogene family)
- ELP4 (elongator acetyltransferase complex subunit 4)
- SMCHD1 (structural maintenance of chromosomes flexible hinge domain containing 1)
- SIX6 (SIX homeobox 6)
- CHD7 (chromodomain helicase DNA binding protein 7)
- ALX3 (ALX homeobox 3)
- RAP1A (RAP1A, member of RAS oncogene family)
- FKRP (fukutin related protein)
- POMT2 (protein O-mannosyltransferase 2)
- PUF60 (poly(U) binding splicing factor 60)
- ESCO2 (establishment of sister chromatid cohesion N-acetyltransferase 2)
- KDM6A (lysine demethylase 6A)
- TBX22 (T-box transcription factor 22)
- EP300 (EP300 lysine acetyltransferase)
- WDR37 (WD repeat domain 37)
- MED13L (mediator complex subunit 13L)
- TBR1 (T-box brain transcription factor 1)
- ABCB6 (ATP binding cassette subfamily B member 6 (LAN blood group))
- BMP4 (bone morphogenetic protein 4)
- KMT2D (lysine methyltransferase 2D)
- GMPPB (GDP-mannose pyrophosphorylase B)
- ALDH7A1 (aldehyde dehydrogenase 7 family member A1)
- TBC1D23 (TBC1 domain family member 23)
- CREBBP (CREB binding lysine acetyltransferase)
- PAX6 (paired box 6)
- OTX2 (orthodenticle homeobox 2)
- FOXE3 (forkhead box E3)
- MITF (melanocyte inducing transcription factor)
- GDF3 (growth differentiation factor 3)
- POMK (protein O-mannose kinase)
- SOX2 (SRY-box transcription factor 2)
- LAMB1 (laminin subunit beta 1)
- TMEM67 (transmembrane protein 67)
- RARA (retinoic acid receptor alpha)
- HMX1 (H6 family homeobox 1)
- ALG2 (ALG2 alpha-1,3/1,6-mannosyltransferase)
- PQBP1 (polyglutamine binding protein 1)
